MSLN
Homo sapiens, miEAA, miRTarBase mature

microRNAs (2):
- hsa-miR-21-5p
- hsa-miR-335-5p
